piriform cortex (part 1 of 2)
Mus musculus, Alliance of Genome Resources curated wild-type expression

Identifier: EMAPA:32767
Parent terms: part of olfactory cortex
Aspect: anatomical structure

Genes expressed here (922):
- 9130024F11Rik: (TS22, RNA in situ) PMID:14681479; (TS22, RNA in situ) PMID:17953485
- Abat: (TS22, RNA in situ) PMID:14681479
- Abca1: (TS22, RNA in situ) PMID:14681479
- Abca2: (TS28, immunohistochemistry) PMID:22860215
- Abcc5: (TS22, RNA in situ) PMID:14681479
- Abcd2: (TS22, RNA in situ) PMID:14681479
- Abcf2: (TS22, RNA in situ) PMID:14681479
- Abcg4: (TS22, RNA in situ) PMID:14681479
- Abi3bp: (TS28, immunohistochemistry) PMID:19302145; (TS28, RT-PCR) PMID:19302145; 1 more
- Abracl: (TS22, RNA in situ) PMID:14681479
- Acad8: (TS22, RNA in situ) PMID:14681479
- Acad9: (TS22, RNA in situ) PMID:14681479
- Acadl (acyl-Coenzyme A dehydrogenase, long-chain): (TS22, RNA in situ) PMID:14681479
- Acadm: (TS22, RNA in situ) PMID:14681479
- Acadsb: (TS22, RNA in situ) PMID:14681479
- Acat2: (TS22, RNA in situ) PMID:14681479
- Acly: (TS22, RNA in situ) PMID:14681479
- Aco1: (TS22, RNA in situ) PMID:14681479
- Aco2: (TS22, RNA in situ) PMID:14681479
- Acot2 (acyl-CoA thioesterase 2): (TS22, RNA in situ) PMID:14681479
- Acot7: (TS22, RNA in situ) PMID:14681479
- Acox1: (TS22, RNA in situ) PMID:14681479
- Acsl1: (TS22, RNA in situ) PMID:14681479
- Acsl3: (TS22, RNA in situ) PMID:14681479
- Acsl6: (TS22, RNA in situ) PMID:14681479
- Acss1: (TS22, RNA in situ) PMID:14681479
- Acss2: (TS22, RNA in situ) PMID:14681479
- Actc1 (actin, alpha, cardiac muscle 1): (TS22, RNA in situ) PMID:14681479
- Actr10: (TS22, RNA in situ) PMID:14681479
- Adam11: (TS28, RNA in situ) PMID:12088751
- Adar: (TS22, RNA in situ) PMID:14681479
- Adarb2: (TS22, RNA in situ) PMID:14681479
- Adat1: (TS22, RNA in situ) PMID:14681479
- Adcy1: (TS22, RNA in situ) PMID:14681479
- Adcy2: (TS22, RNA in situ) PMID:14681479
- Adcy3: (TS22, RNA in situ) PMID:14681479
- Adcy5: (TS22, RNA in situ) PMID:14681479
- Adcy8: (TS28, RNA in situ) PMID:15844169; (TS22, RNA in situ) PMID:14681479; 1 more
- Adcy9: (TS22, RNA in situ) PMID:14681479
- Aff2: (TS28, RNA in situ) PMID:9467002
- Aff3: (TS28, RNA in situ) PMID:12079280; (TS26, RNA in situ) PMID:12079280; 1 more
- Aff4: (TS22, RNA in situ) PMID:14681479
- Agk: (TS22, RNA in situ) PMID:14681479
- Agpat3: (TS22, RNA in situ) PMID:14681479
- Ahi1: (TS27, immunohistochemistry) PMID:18785627; (TS28, immunohistochemistry) PMID:18785627
- Akap8: (TS22, RNA in situ) PMID:14681479
- Aldh1a3: (TS22, RNA in situ) PMID:10906479; (TS22, RNA in situ) PMID:14681479
- Aldh7a1: (TS22, RNA in situ) PMID:14681479
- Aldoa: (TS22, RNA in situ) PMID:14681479; (TS22, RNA in situ) PMID:17626619
- Als2: (TS28, knock-in reporter) PMID:15686953
- Amy1: (TS22, RNA in situ) PMID:14681479
- Anp32a: (TS22, RNA in situ) PMID:14681479
- Anpep: (TS22, RNA in situ) PMID:14681479
- Ap2b1: (TS22, RNA in situ) PMID:14681479
- Apba2: (TS22, RNA in situ) PMID:14681479
- Apbb1: (TS22, RNA in situ) PMID:14681479
- App: (TS22, RNA in situ) PMID:14681479
- Arc: (TS26, RNA in situ) PMID:38964330
- Arf3: (TS22, RNA in situ) PMID:14681479
- Arg2: (TS22, RNA in situ) PMID:14681479
- Arhgap11a: (TS22, RNA in situ) PMID:14681479
- Arhgap5: (TS22, RNA in situ) PMID:17953485; (TS22, RNA in situ) PMID:14681479
- Arid1a: (TS22, RNA in situ) PMID:14681479
- Arid1b: (TS22, RNA in situ) PMID:14681479
- Art1: (TS22, RNA in situ) PMID:14681479
- Arx: (TS22, RNA in situ) PMID:17953485; (TS22, RNA in situ) PMID:14681479
- Asl: (TS22, RNA in situ) PMID:14681479
- Atp1a2: (TS22, RNA in situ) PMID:14681479
- Atp2b2: (TS22, RNA in situ) PMID:14681479
- Atp2b3: (TS22, RNA in situ) PMID:14681479
- Atp5f1c: (TS22, RNA in situ) PMID:14681479
- Atp5f1d (ATP synthase F1 subunit delta): (TS22, RNA in situ) PMID:14681479
- Atp6ap1: (TS22, RNA in situ) PMID:14681479
- Atp6v0a1: (TS22, RNA in situ) PMID:14681479
- Atp6v0c (ATPase, H+ transporting, lysosomal V0 subunit C): (TS22, RNA in situ) PMID:14681479
- Atp6v0e2: (TS22, RNA in situ) PMID:14681479
- Atp6v1b2: (TS22, RNA in situ) PMID:14681479
- Atp6v1d: (TS22, RNA in situ) PMID:14681479
- Atp6v1e1: (TS22, RNA in situ) PMID:14681479
- Atp6v1g1: (TS22, RNA in situ) PMID:14681479
- Atp6v1g2: (TS22, RNA in situ) PMID:14681479
- Atp8a1: (TS22, RNA in situ) PMID:14681479
- Auts2: (TS22, RNA in situ) PMID:14681479
- B3galt2: (TS22, RNA in situ) PMID:14681479; (TS28, knock-in reporter)
- B3gat1: (TS22, RNA in situ) PMID:14681479
- B3gat2: (TS22, RNA in situ) PMID:14681479
- B3gat3: (TS22, RNA in situ) PMID:14681479
- B4galnt1: (TS22, RNA in situ) PMID:14681479
- B4galt3: (TS22, RNA in situ) PMID:14681479
- B4galt6: (TS22, RNA in situ) PMID:14681479
- Bambi: (TS22, RNA in situ) PMID:14681479
- Barhl2: (TS27, RNA in situ) PMID:14998930; (TS22, RNA in situ) PMID:14681479; 1 more
- Bcan: (TS22, RNA in situ) PMID:14681479; (TS22, RNA in situ) PMID:17953485
- Bcat1: (TS22, RNA in situ) PMID:14681479
- Bcat2: (TS22, RNA in situ) PMID:14681479
- Bckdhb (branched chain ketoacid dehydrogenase E1, beta polypeptide): (TS22, RNA in situ) PMID:14681479
- Bcl11b (B cell leukemia/lymphoma 11B): (TS26, immunohistochemistry) PMID:22923088
- Bco1: (TS22, RNA in situ) PMID:14681479
- Bdh1: (TS22, RNA in situ) PMID:14681479
- Bdnf: (TS28, RNA in situ) PMID:18760367; (TS22, RNA in situ) PMID:14681479; 1 more
- Bhlhe22: (TS27, RNA in situ) PMID:12175497; (TS22, RNA in situ) PMID:14681479
- Birc5 (baculoviral IAP repeat-containing 5): (TS22, RNA in situ) PMID:14681479
- Bmi1: (TS28, RNA in situ) PMID:16786585
- Bmpr1a: (TS22, RNA in situ) PMID:14681479
- Brwd1: (TS22, RNA in situ) PMID:14681479
- Bsg: (TS28, RNA in situ) PMID:9572580
- Bub1b: (TS22, RNA in situ) PMID:14681479
- Ca11: (TS22, RNA in situ) PMID:14681479
- Ca12: (TS22, RNA in situ) PMID:14681479
- Ca2 (carbonic anhydrase 2): (TS22, RNA in situ) PMID:14681479
- Calb1: (TS22, RNA in situ) PMID:14681479; (TS22, RNA in situ) PMID:17953485
- Calb2: (TS22, RNA in situ) PMID:17953485; (TS22, RNA in situ) PMID:14681479
- Calm1: (TS22, RNA in situ) PMID:14681479
- Calm2: (TS22, RNA in situ) PMID:14681479
- Calm3: (TS22, RNA in situ) PMID:14681479
- Camk2a: (TS28, RNA in situ) PMID:29786085
- Camk2g: (TS22, RNA in situ) PMID:14681479
- Camk2n1: (TS23, RNA in situ) PMID:20693275; (TS25, RNA in situ) PMID:20693275; 1 more
- Camk2n1os: (TS28, RNA in situ) PMID:20693275
- Cars1: (TS22, RNA in situ) PMID:14681479
- Cask: (TS22, RNA in situ) PMID:14681479
- Cbln2: (TS28, RNA in situ) PMID:16930405
- Cbr1: (TS22, RNA in situ) PMID:14681479
- Cbx1: (TS22, RNA in situ) PMID:14681479
- Cbx7: (TS28, RNA in situ) PMID:16786585
- Cck: (TS22, RNA in situ) PMID:14681479; (TS22, RNA in situ) PMID:17953485; 1 more
- Ccna2: (TS22, RNA in situ) PMID:14681479
- Ccnd2: (TS22, RNA in situ) PMID:14681479
- Cd38: (TS22, RNA in situ) PMID:14681479
- Cd81: (TS22, RNA in situ) PMID:14681479
- Cdca7: (TS22, RNA in situ) PMID:14681479
- Cdh10: (TS28, RNA in situ) PMID:21862448; (TS22, RNA in situ) PMID:14681479; 2 more
- Cdh11: (TS22, RNA in situ) PMID:14681479
- Cdh13: (TS22, RNA in situ) PMID:17953485; (TS22, RNA in situ) PMID:14681479
- Cdh18: (TS22, RNA in situ) PMID:21862448
- Cdh2: (TS22, RNA in situ) PMID:14681479
- Cdh4: (TS22, RNA in situ) PMID:14681479
- Cdh5: (TS22, RNA in situ) PMID:14681479
- Cdh6: (TS22, RNA in situ) PMID:14681479
- Cdh8: (TS22, RNA in situ) PMID:14681479; (TS22, RNA in situ) PMID:17953485
- Cdh9: (TS22, RNA in situ) PMID:14681479
- Cdipt: (TS22, RNA in situ) PMID:14681479
- Cdk1: (TS22, RNA in situ) PMID:14681479
- Cdk14: (TS22, RNA in situ) PMID:14681479
- Cdk4: (TS22, RNA in situ) PMID:14681479
- Cdk5: (TS22, RNA in situ) PMID:14681479
- Cdk5r1: (TS22, RNA in situ) PMID:14681479
- Cdkl5: (TS28, RNA in situ) PMID:15917271
- Cdkn1a: (TS22, RNA in situ) PMID:14681479
- Cdo1: (TS22, RNA in situ) PMID:14681479
- Cer1: (TS22, RNA in situ) PMID:17953485; (TS22, RNA in situ) PMID:14681479
- Cerk: (TS22, RNA in situ) PMID:14681479
- Ces2g: (TS22, RNA in situ) PMID:14681479
- Chdh (choline dehydrogenase): (TS22, RNA in situ) PMID:14681479
- Chkb (choline kinase beta): (TS22, RNA in situ) PMID:14681479
- Chrd: (TS22, RNA in situ) PMID:14681479
- Chrm3: (TS22, RNA in situ) PMID:14681479
- Chrm4: (TS22, RNA in situ) PMID:14681479
- Chrna4: (TS22, RNA in situ) PMID:14681479; (TS22, RNA in situ) PMID:17953485
- Chrnb2: (TS22, RNA in situ) PMID:14681479
- Chrnb4 (cholinergic receptor, nicotinic, beta polypeptide 4): (TS22, RNA in situ) PMID:14681479; (TS22, RNA in situ) PMID:17953485
- Chst1: (TS22, RNA in situ) PMID:14681479
- Chst2: (TS22, RNA in situ) PMID:14681479
- Ckmt1: (TS22, RNA in situ) PMID:14681479
- Clu: (TS22, RNA in situ) PMID:14681479
- Cmas (cytidine monophospho-N-acetylneuraminic acid synthetase): (TS22, RNA in situ) PMID:14681479
- Cnih1: (TS22, RNA in situ) PMID:14681479
- Cnih2: (TS22, RNA in situ) PMID:14681479
- Cnih3: (TS22, RNA in situ) PMID:14681479
- Cnot6: (TS22, RNA in situ) PMID:14681479
- Cntn1: (TS22, RNA in situ) PMID:14681479
- Cntn3: (TS22, RNA in situ) PMID:14681479
- Cntn5: (TS28, RNA in situ) PMID:28346043; (TS28, immunohistochemistry) PMID:28346043
- Cntn6: (TS27, RNA in situ) PMID:10717476; (TS28, RNA in situ) PMID:10717476
- Col18a1: (TS22, RNA in situ) PMID:14681479
- Col4a1: (TS22, RNA in situ) PMID:14681479
- Col6a1 (collagen, type VI, alpha 1): (TS22, RNA in situ) PMID:14681479
- Comt: (TS22, RNA in situ) PMID:14681479
- Copg1: (TS22, RNA in situ) PMID:14681479
- Cops2: (TS22, RNA in situ) PMID:14681479
- Cox5a: (TS22, RNA in situ) PMID:14681479
- Cpe: (TS22, RNA in situ) PMID:14681479
- Crat: (TS22, RNA in situ) PMID:14681479
- Crh: (TS28, knock-in reporter) PMID:37599997; (TS28, RNA in situ) PMID:29786085; 1 more
- Cry2: (TS22, RNA in situ) PMID:14681479
- Cryzl1: (TS22, RNA in situ) PMID:14681479
- Cs: (TS22, RNA in situ) PMID:14681479
- Csl: (TS22, RNA in situ) PMID:14681479
- Csmd3: (TS23, RNA in situ) PMID:21862448; (TS22, RNA in situ) PMID:21862448
- Csnk2a1 (casein kinase 2, alpha 1 polypeptide): (TS22, RNA in situ) PMID:14681479
- Csnk2a2: (TS22, RNA in situ) PMID:14681479
- Csrp1: (TS22, RNA in situ) PMID:14681479
- Ctcfl: (TS22, RNA in situ) PMID:14681479
- Ctnna1: (TS22, RNA in situ) PMID:14681479
- Ctnna2: (TS22, RNA in situ) PMID:14681479
- Ctnnb1: (TS22, RNA in situ) PMID:14681479
- Ctps2: (TS22, RNA in situ) PMID:14681479
- Cul5: (TS27, knock-in reporter) PMID:30269386; (TS28, knock-in reporter) PMID:30269386
- Cux1: (TS22, RNA in situ) PMID:14681479; (TS28, RNA in situ) PMID:15452856
- Cux2: (TS28, RNA in situ) PMID:15452856
- Cyfip1: (TS28, RNA in situ) PMID:20029941
- Cygb: (TS28, RNA in situ) PMID:16899760
- Cyp4f13: (TS22, RNA in situ) PMID:14681479
- Cyp51: (TS22, RNA in situ) PMID:14681479
- Dab1: (TS22, RNA in situ) PMID:14681479
- Dact1: (TS28, knock-in reporter) PMID:24681206
- Dars1 (aspartyl-tRNA synthetase 1): (TS22, RNA in situ) PMID:14681479
- Dclk2: (TS22, RNA in situ) PMID:14681479
- Dcx: (TS26, RNA in situ) PMID:38411929; (TS28, RNA in situ) PMID:14550532; 1 more
- Ddah2: (TS22, RNA in situ) PMID:14681479
- Dgat2: (TS22, RNA in situ) PMID:14681479
- Dgkg: (TS22, RNA in situ) PMID:14681479
- Dgkz: (TS22, RNA in situ) PMID:14681479
- Dixdc1: (TS28, RNA in situ) PMID:15857680
- Dld (dihydrolipoamide dehydrogenase): (TS22, RNA in situ) PMID:14681479
- Dlk1: (TS22, RNA in situ) PMID:14681479
- Dll1 (delta like canonical Notch ligand 1): (TS22, RNA in situ) PMID:14681479
- Dlst: (TS22, RNA in situ) PMID:14681479
- Dlx1 (distal-less homeobox 1): (TS22, RNA in situ) PMID:14681479
- Dlx2: (TS27, knock-in reporter) PMID:12902388; (TS22, RNA in situ) PMID:14681479
- Dlx3 (distal-less homeobox 3): (TS22, RNA in situ) PMID:14681479
- Dlx5: (TS22, RNA in situ) PMID:14681479
- Dmrt2: (TS26, RNA in situ) PMID:41630050; (TS28, RNA in situ) PMID:41630050
- Dmrtb1: (TS26, RNA in situ) PMID:41630050
- Dnajb9: (TS22, RNA in situ) PMID:14681479
- Dnajc16: (TS22, RNA in situ) PMID:14681479
- Dpf1: (TS22, RNA in situ) PMID:14681479
- Dpysl2: (TS22, RNA in situ) PMID:14681479
- Dpysl3: (TS22, RNA in situ) PMID:14681479
- Dpysl4: (TS22, RNA in situ) PMID:14681479
- Drd1: (TS22, RNA in situ) PMID:14681479
- Dtd1: (TS22, RNA in situ) PMID:14681479
- Dtx1: (TS22, RNA in situ) PMID:17953485; (TS22, RNA in situ) PMID:14681479
- Dusp14: (TS22, RNA in situ) PMID:14681479
- Dusp16: (TS22, RNA in situ) PMID:14681479
- Dusp9: (TS22, RNA in situ) PMID:14681479
- Dyrk1a: (TS28, immunohistochemistry) PMID:9878567
- E2f4: (TS22, RNA in situ) PMID:14681479
- E4f1: (TS22, RNA in situ) PMID:14681479
- Ebf1: (TS22, RNA in situ) PMID:14681479
- Ebf2: (TS23, RNA in situ) PMID:22421355
- Efhc1: (TS24, immunohistochemistry) PMID:20015616; (TS28, immunohistochemistry) PMID:20015616
- Efna1: (TS22, RNA in situ) PMID:14681479
- Efna2 (ephrin A2): (TS22, RNA in situ) PMID:14681479
- Efna3: (TS22, RNA in situ) PMID:14681479
- Efna5: (TS22, RNA in situ) PMID:14681479; (TS24, immunohistochemistry) PMID:20738842; 2 more
- Efnb1: (TS22, RNA in situ) PMID:14681479
- Efnb3: (TS22, RNA in situ) PMID:17953485; (TS22, RNA in situ) PMID:14681479
- Ehhadh: (TS22, RNA in situ) PMID:14681479
- Elk1: (TS22, RNA in situ) PMID:14681479
- Elk3: (TS22, RNA in situ) PMID:14681479
- Elmo1: (TS27, RNA in situ) PMID:16443196; (TS28, RNA in situ) PMID:31521773
- Elmo2: (TS28, RNA in situ) PMID:31521773; (TS27, RNA in situ) PMID:16443196
- Elmo3: (TS28, RNA in situ) PMID:31521773
- Elovl2: (TS22, RNA in situ) PMID:14681479
- Enc1: (TS22, RNA in situ) PMID:14681479
- Eno1: (TS22, RNA in situ) PMID:14681479
- Eno2 (enolase 2, gamma neuronal): (TS22, RNA in situ) PMID:17626619; (TS22, RNA in situ) PMID:14681479
- Enpp2: (TS22, RNA in situ) PMID:14681479
- Entpd3: (TS22, RNA in situ) PMID:14681479
- Entpd6: (TS22, RNA in situ) PMID:14681479
- Epcip: (TS22, RNA in situ) PMID:14681479
- Epha3: (TS22, RNA in situ) PMID:14681479
- Epha4: (TS22, RNA in situ) PMID:14681479
- Epha5: (TS25, knock-in reporter) PMID:19326470; (TS27, knock-in reporter) PMID:19326470; 4 more
- Epha7: (TS22, RNA in situ) PMID:14681479
- Epha8: (TS22, RNA in situ) PMID:14681479
- Ephb2: (TS22, RNA in situ) PMID:14681479
- Ephb6: (TS22, RNA in situ) PMID:14681479
- Epop: (TS28, RNA in situ) PMID:23180766
- Eps8l3: (TS22, RNA in situ) PMID:14681479
- Erg: (TS22, RNA in situ) PMID:14681479
- Erh: (TS22, RNA in situ) PMID:14681479
- Ets1: (TS22, RNA in situ) PMID:14681479
- Ext1: (TS22, RNA in situ) PMID:14681479
- Extl3: (TS22, RNA in situ) PMID:14681479
- Fabp3: (TS22, RNA in situ) PMID:14681479
- Fam3c: (TS28, immunohistochemistry) PMID:27256505
- Farsb: (TS22, RNA in situ) PMID:14681479
- Fgf10: (TS22, RNA in situ) PMID:14681479
- Fgf12: (TS22, RNA in situ) PMID:14681479
- Fgf13: (TS22, RNA in situ) PMID:14681479
- Fgf14: (TS22, RNA in situ) PMID:17953485; (TS22, RNA in situ) PMID:14681479
- Fgf18: (TS22, RNA in situ) PMID:14681479
- Fgf9: (TS22, RNA in situ) PMID:14681479
- Fgfr1 (fibroblast growth factor receptor 1): (TS22, RNA in situ) PMID:14681479
- Fh1: (TS22, RNA in situ) PMID:14681479
- Fhl1: (TS22, RNA in situ) PMID:14681479
- Filip1: (TS28, knock-in reporter) PMID:25220605
- Fjx1: (TS28, RNA in situ) PMID:10072791
- Fkbp3: (TS22, RNA in situ) PMID:14681479
- Flot1: (TS22, RNA in situ) PMID:14681479
- Flrt3: (TS23, RNA in situ) PMID:21673655
- Fmn2: (TS28, RNA in situ) PMID:10781961
- Fos: (TS26, RNA in situ) PMID:38964330
- Fosl2: (TS28, RNA in situ) PMID:7700631
- Foxb1: (TS22, RNA in situ) PMID:14681479
- Foxb2: (TS22, RNA in situ) PMID:14681479
- Foxe3: (TS22, RNA in situ) PMID:14681479
- Foxo1: (TS28, RNA in situ) PMID:16326148
- Fras1: (TS28, RNA in situ) PMID:32333816
- Frat2: (TS22, RNA in situ) PMID:14681479
- Fstl1 (follistatin-like 1): (TS28, RNA in situ) PMID:19595790
- Fth1: (TS22, RNA in situ) PMID:14681479
- Fut4: (TS26, immunohistochemistry) PMID:9174259
- Fyn (Fyn proto-oncogene, Src family tyrosine kinase): (TS22, RNA in situ) PMID:14681479
- Fzd2: (TS22, RNA in situ) PMID:14681479; (TS22, RNA in situ) PMID:17953485
- Fzd3: (TS22, RNA in situ) PMID:14681479
- Fzd6: (TS22, RNA in situ) PMID:14681479
- Fzd8: (TS22, RNA in situ) PMID:17953485; (TS22, RNA in situ) PMID:14681479
- Gabra5: (TS28, RNA in situ) PMID:21862448; (TS22, RNA in situ) PMID:21862448; 1 more
- Gabrb1: (TS22, RNA in situ) PMID:14681479; (TS22, RNA in situ) PMID:17953485
- Gabrb2: (TS22, RNA in situ) PMID:17953485; (TS22, RNA in situ) PMID:14681479
- Gad1: (TS26, immunohistochemistry) PMID:21491541; (TS22, RNA in situ) PMID:14681479; 1 more
- Gad2: (TS22, RNA in situ) PMID:14681479; (TS22, RNA in situ) PMID:17953485; 1 more
- Galk2: (TS22, RNA in situ) PMID:14681479
- Galnt17: (TS22, RNA in situ) PMID:14681479
- Gapdh: (TS22, RNA in situ) PMID:14681479
- Gars1: (TS22, RNA in situ) PMID:14681479
- Gart: (TS22, RNA in situ) PMID:14681479
- Gata2: (TS22, RNA in situ) PMID:14681479
- Gba1: (TS22, RNA in situ) PMID:14681479
- Gbx2: (TS22, RNA in situ) PMID:14681479
- Gcat: (TS22, RNA in situ) PMID:14681479
- Gch1: (TS22, RNA in situ) PMID:14681479
- Gcnt1: (TS22, RNA in situ) PMID:14681479
- Gdi2: (TS22, RNA in situ) PMID:14681479
- Gfap: (TS26, immunohistochemistry) PMID:21491541
- Ggt7: (TS22, RNA in situ) PMID:14681479
- Ghitm: (TS22, RNA in situ) PMID:14681479
- Gja1: (TS22, RNA in situ) PMID:14681479
- Glrb: (TS22, RNA in situ) PMID:14681479
- Gls: (TS22, RNA in situ) PMID:14681479
- Glul: (TS22, RNA in situ) PMID:14681479
- Gmps: (TS22, RNA in situ) PMID:14681479
- Gnao1: (TS22, RNA in situ) PMID:14681479; (TS28, immunohistochemistry) PMID:18729205
- Got1: (TS22, RNA in situ) PMID:14681479
- Got2: (TS22, RNA in situ) PMID:14681479
- Gpam: (TS22, RNA in situ) PMID:14681479
- Gpd2 (glycerol phosphate dehydrogenase 2, mitochondrial): (TS22, RNA in situ) PMID:14681479
- Gpi1: (TS22, RNA in situ) PMID:14681479
- Gpr101: (TS22, RNA in situ) PMID:14681479
- Gpr12: (TS22, RNA in situ) PMID:12574419; (TS28, RNA in situ) PMID:12574419
- Gpr139: (TS26, RNA in situ) PMID:16378626
- Gpr155: (TS28, RNA in situ) PMID:20537985
- Gpr158: (TS28, RNA in situ) PMID:28851741
- Gpr26: (TS28, RNA in situ) PMID:17363172
- Gpr50: (TS28, immunohistochemistry) PMID:22860215
- Gpr88: (TS22, RNA in situ) PMID:14681479
- Gprin1: (TS23, RNA in situ) PMID:18729205; (TS25, RNA in situ) PMID:18729205; 3 more
- Gpt: (TS22, RNA in situ) PMID:14681479
- Gpx6: (TS22, RNA in situ) PMID:14681479
- Gria1: (TS22, RNA in situ) PMID:14681479; (TS22, RNA in situ) PMID:17953485
- Grik1: (TS22, RNA in situ) PMID:14681479
- Grin1: (TS22, RNA in situ) PMID:17953485; (TS22, RNA in situ) PMID:14681479
- Grm1: (TS22, RNA in situ) PMID:17953485; (TS22, RNA in situ) PMID:14681479; 3 more
- Grm3: (TS22, RNA in situ) PMID:17953485; (TS22, RNA in situ) PMID:14681479
- Grm7: (TS28, knock-in reporter)
- Grn: (TS23, immunohistochemistry) PMID:20737593; (TS27, immunohistochemistry) PMID:20737593
- Grp: (TS22, RNA in situ) PMID:14681479
- Gss: (TS22, RNA in situ) PMID:14681479
- Gstm2: (TS22, RNA in situ) PMID:14681479
- Gstm5: (TS22, RNA in situ) PMID:14681479
- Gstp1: (TS22, RNA in situ) PMID:14681479
- Gtf2ird1 (general transcription factor II I repeat domain-containing 1): (TS28, knock-in reporter) PMID:17239664
- Gucy1a1: (TS22, RNA in situ) PMID:14681479
- Gucy1b1: (TS22, RNA in situ) PMID:14681479
- Gusb: (TS22, RNA in situ) PMID:14681479
- H13 (histocompatibility 13): (TS28, RNA in situ) PMID:16730383; (TS28, RNA in situ) PMID:12972007
- H2bc4: (TS22, RNA in situ) PMID:14681479
- Hadha: (TS22, RNA in situ) PMID:14681479
- Hagh: (TS22, RNA in situ) PMID:14681479
- Haghl: (TS22, RNA in situ) PMID:14681479
- Hap1: (TS22, RNA in situ) PMID:14681479
- Hars1: (TS22, RNA in situ) PMID:14681479
- Hecw1: (TS22, RNA in situ) PMID:14681479
- Herc2: (TS28, knock-in reporter) PMID:27528230
- Hes3: (TS22, RNA in situ) PMID:14681479
- Hgd: (TS22, RNA in situ) PMID:14681479
- Hip1r: (TS23, RNA in situ) PMID:24712472; (TS25, RNA in situ) PMID:24712472; 1 more
- Hipk2 (homeodomain interacting protein kinase 2): (TS22, RNA in situ) PMID:14681479
- Hk1: (TS22, RNA in situ) PMID:14681479
- Hk2: (TS22, RNA in situ) PMID:14681479
- Hmgcs1: (TS22, RNA in situ) PMID:14681479
- Hmgn1 (high mobility group nucleosomal binding domain 1): (TS22, RNA in situ) PMID:14681479
- Hnrnpdl (heterogeneous nuclear ribonucleoprotein D-like): (TS22, RNA in situ) PMID:14681479
- Homer1: (TS22, RNA in situ) PMID:14681479
- Hoxa2: (TS22, RNA in situ) PMID:14681479
- Hoxc8 (homeobox C8): (TS22, RNA in situ) PMID:14681479
- Hprt1: (TS22, RNA in situ) PMID:14681479
- Hrk (harakiri, BCL2 interacting protein (contains only BH3 domain)): (TS27, RNA in situ) PMID:17535852
- Hsd17b10: (TS22, RNA in situ) PMID:14681479
- Hsd3b4: (TS22, RNA in situ) PMID:14681479
- Hsd3b8: (TS22, RNA in situ) PMID:14681479
- Hsd3b9: (TS22, RNA in situ) PMID:14681479
- Hspb7 (heat shock protein family B (small) member 7): (TS22, RNA in situ) PMID:14681479
- Htr1a: (TS24, RNA in situ) PMID:16824687; (TS27, RNA in situ) PMID:16824687; 1 more
- Htr1b: (TS22, RNA in situ) PMID:16824687; (TS27, RNA in situ) PMID:16824687; 1 more
- Htr1d: (TS22, RNA in situ) PMID:16824687; (TS27, RNA in situ) PMID:16824687; 1 more
- Htr1f: (TS27, RNA in situ) PMID:16824687; (TS24, RNA in situ) PMID:16824687; 1 more
- Htr4: (TS28, immunohistochemistry) PMID:19998416
- Ide: (TS22, RNA in situ) PMID:14681479
- Idh1: (TS22, RNA in situ) PMID:14681479
- Idh3a: (TS22, RNA in situ) PMID:14681479
- Ifnar1: (TS22, RNA in situ) PMID:14681479
- Ifngr2: (TS22, RNA in situ) PMID:14681479
- Igdcc4: (TS28, RNA in situ) PMID:10708514
- Igf2: (TS22, RNA in situ) PMID:14681479
- Igfbpl1: (TS22, RNA in situ) PMID:14681479; (TS22, RNA in situ) PMID:17953485
- Impa1: (TS22, RNA in situ) PMID:14681479
- Impact: (TS28, RNA in situ) PMID:9256468
- Inka2: (TS28, RNA in situ) PMID:26292052; (TS24, RNA in situ) PMID:26292052
- Ireb2 (iron responsive element binding protein 2): (TS22, RNA in situ) PMID:14681479
- Islr2: (TS22, RNA in situ) PMID:14681479
- Itga3: (TS22, RNA in situ) PMID:14681479
- Itga4: (TS22, RNA in situ) PMID:14681479
- Itsn1: (TS22, RNA in situ) PMID:14681479
- Jph3: (TS28, RNA in situ) PMID:14559359
- Jph4: (TS28, RNA in situ) PMID:14559359
- Jun: (TS22, RNA in situ) PMID:14681479
- Kars1 (lysyl-tRNA synthetase 1): (TS22, RNA in situ) PMID:14681479
- Kcnip2: (TS28, RNA in situ) PMID:16112838
- Kcnip3: (TS28, RNA in situ) PMID:11161465; (TS28, RNA in situ) PMID:16112838
- Kcnip4: (TS28, RNA in situ) PMID:16112838
- Kcnj6: (TS22, RNA in situ) PMID:14681479; (TS22, RNA in situ) PMID:17953485
- Kcnt2: (TS22, immunohistochemistry) PMID:21862448; (TS23, immunohistochemistry) PMID:21862448
- Kdm1b: (TS22, RNA in situ) PMID:14681479
- Kif5a: (TS22, RNA in situ) PMID:14681479
- Kif5b: (TS22, RNA in situ) PMID:14681479
- Kifc2: (TS22, RNA in situ) PMID:14681479
- Kirrel3: (TS28, RNA in situ) PMID:15908127; (TS25, RNA in situ) PMID:15908127
- Kit: (TS22, RNA in situ) PMID:14681479
- Kitl: (TS22, RNA in situ) PMID:14681479
- Kmt2e: (TS22, RNA in situ) PMID:14681479
- Kmt5b: (TS27, RNA in situ) PMID:36897941; (TS28, RNA in situ) PMID:36897941
- Kpna4 (karyopherin subunit alpha 4): (TS22, RNA in situ) PMID:14681479
- L1cam: (TS22, RNA in situ) PMID:14681479
- L3mbtl1: (TS22, RNA in situ) PMID:14681479
- Lamc1: (TS22, RNA in situ) PMID:14681479
- Lancl1: (TS22, RNA in situ) PMID:14681479
- Lap3: (TS22, RNA in situ) PMID:14681479
- Ldha: (TS22, RNA in situ) PMID:14681479
- Lepr: (TS28, RNA in situ) PMID:10854577; (TS27, RNA in situ) PMID:10854577
- Lgr4: (TS28, RNA in situ) PMID:37651925
- Lgr6 (leucine-rich repeat-containing G protein-coupled receptor 6): (TS28, RNA in situ) PMID:37651925
- Lhx1: (TS22, RNA in situ) PMID:17953485; (TS22, RNA in situ) PMID:14681479
- Lhx2: (TS22, RNA in situ) PMID:17953485; (TS22, RNA in situ) PMID:14681479
- Lhx3: (TS22, RNA in situ) PMID:14681479
- Lhx5: (TS22, RNA in situ) PMID:17953485; (TS22, RNA in situ) PMID:14681479
- Lhx6: (TS22, RNA in situ) PMID:14681479
- Lhx9: (TS22, RNA in situ) PMID:14681479; (TS22, RNA in situ) PMID:17953485
- Lig1: (TS22, RNA in situ) PMID:14681479
- Lingo1: (TS28, immunohistochemistry) PMID:18186492; (TS24, immunohistochemistry) PMID:18186492; 1 more
- Lix1: (TS22, RNA in situ) PMID:14681479
- Lmo1: (TS22, RNA in situ) PMID:14681479
- Lmo2: (TS22, RNA in situ) PMID:14681479
- Lmo3: (TS26, RNA in situ) PMID:1507224
- Lmo4: (TS27, RNA in situ) PMID:10512198; (TS28, RNA in situ) PMID:10512198
- Lnx2: (TS28, RNA in situ) PMID:11922143
- Lpcat4 (lysophosphatidylcholine acyltransferase 4): (TS22, RNA in situ) PMID:14681479
- Lpl (lipoprotein lipase): (TS22, RNA in situ) PMID:14681479
- Lrp5 (low density lipoprotein receptor-related protein 5): (TS22, RNA in situ) PMID:14681479
- Lrrc14: (TS22, RNA in situ) PMID:19720120; (TS26, RNA in situ) PMID:19720120
